gga-miR-12273-3p
Gallus gallus, miRDB v6.0

Method: targets predicted by MirTarget, scored from 50 to 100; a score above 80 is most likely real

Predicted targets, score 80 to 90 (2):
- BCAS3 (BCAS3, microtubule associated cell migration factor)
- HS3ST4 (heparan sulfate-glucosamine 3-sulfotransferase 4)
